Kinase: AXL (AXL receptor tyrosine kinase)
Species: Homo sapiens
Database: KEA3, mentha library
Content: binding partners from mentha

Interacting proteins (21):
- ABL2 (ABL proto-oncogene 2, non-receptor tyrosine kinase)
- CBL (Cbl proto-oncogene)
- EGFR (epidermal growth factor receptor)
- ELAVL1 (ELAV like RNA binding protein 1)
- ERRFI1 (ERBB receptor feedback inhibitor 1)
- FBXO25 (F-box protein 25)
- GAS6 (growth arrest specific 6)
- GRB2 (growth factor receptor bound protein 2)
- HSP90AA1 (heat shock protein 90 alpha family class A member 1)
- HSP90AB1 (heat shock protein 90 alpha family class B member 1)
- HSPA1A (heat shock protein family A (Hsp70) member 1A)
- LCK (LCK proto-oncogene, Src family tyrosine kinase)
- PIK3R1 (phosphoinositide-3-kinase regulatory subunit 1)
- PIK3R2 (phosphoinositide-3-kinase regulatory subunit 2)
- PLCG1 (phospholipase C gamma 1)
- RANBP9 (RAN binding protein 9)
- SRC (SRC proto-oncogene, non-receptor tyrosine kinase)
- STUB1 (STIP1 homology and U-box containing protein 1)
- TNK2 (tyrosine kinase non receptor 2)
- TNS2 (tensin 2)
- TYRO3 (TYRO3 protein tyrosine kinase)
